Organism: Candida albicans SC5314
Source: Gene Ontology annotations
Aspect: biological process
Evidence codes: IEA electronic annotation

Genes annotated directly (3):
- MRE11 (MRX complex nuclease subunit): acts upstream of or within, IEA
- RAD50 (MRX complex DNA-binding subunit): acts upstream of or within, IEA
- RAD51 (recombinase): acts upstream of or within, IEA

GO term: double-strand break repair involved in meiotic recombination
The repair of double-strand breaks in DNA via homologous and nonhomologous mechanisms to reform a continuous DNA helix that contributes to reciprocal meiotic recombination.
Identifier: GO:1990918
Parent terms: is a double-strand break repair; is a meiotic cell cycle process; part of reciprocal meiotic recombination
